Disease: Wolfram syndrome 2
Species: Xenopus laevis
Database: Alliance of Genome Resources disease annotations
Description: An autosomal recessive neurodegenerative disorder characterized by diabetes mellitus, high frequency sensorineural hearing loss, optic atrophy or neuropathy, and defective platelet aggregation resulting in peptic ulcer bleeding. It has material basis in autosomal recessive inheritance of homozygous or compound heterozygous mutation in the CISD2 gene on chromosome 4q24.
Identifier: DOID:0110630
Synonyms: CISD2-RELATED CONDITION; WFS2
Parent terms: is a autosomal recessive disease; is a sensorineural hearing loss; is a Wolfram syndrome; is a mitochondrial metabolism disease; is a Premature Aging
Evidence codes: IEA electronic annotation

Associated genes (2):
- cisd2.S (CDGSH iron sulfur domain 2 S homeolog): implicated via orthology, IEA based on CISD2 (Hsa)
- cisd2.L (CDGSH iron sulfur domain 2 L homeolog): implicated via orthology, IEA based on CISD2 (Hsa)
